Organism: Gallus gallus
Source: miRDB v6.0
Method: targets predicted by MirTarget, scored from 50 to 100; a score above 80 is most likely real

Predicted targets, score 80 to 90 (27):
SLMAP, CSK, CNNM2, SET, TRAP1, CRADD, RPS6KA1, PRXL2A, RNF170, NOP2, RRP7A, LZTS3, GLRX3, STK17A, TTLL7, CBS, EP300, LAPTM4B, STN1, COX18, UBE2G2, CALM1, GOSR1, RBL2, APPL2,
GMNN, NREP

Predicted targets, score 90 to 100 (11):
TENT5A, CHTF8, NME2, SETD4, IPO9, GUCY1B3, PPARA, LRP12, RANGAP1, NUFIP2, BEND4

Transcript models since retired from RefSeq, score 80 or more (35):
- XM_015291568
- XM_015293018
- XM_015297451
- XM_015280430
- XM_015293032
- XM_015278496
- XM_015293020
- XM_015281729
- XM_015293022
- XM_015293026
- XM_015283756
- XM_015289942
- XM_015276456
- XM_015299414
- XM_015293037
- XM_015298361
- XM_015288721
- XM_015280432
- XM_015293036
- XM_015293034
- XM_015293025
- XM_015293027
- XM_015282979
- XM_015293035
- XM_015293028
- XM_015281283
- XM_015293038
- XM_015293039
- XM_015293023
- XM_417956
- XM_015300078
- XM_015293019
- XM_015280426
- XM_015293030
- XM_015293033

microRNA: gga-miR-12207-3p
